GO term: 7-methylguanosine cap hypermethylation
Species: Saccharomyces cerevisiae S288C
Database: Gene Ontology annotations
Description: Hypermethylation of the 7-(mono)methylguanosine (m(7)G) cap structure at the 2' position of the guanosine residue to convert a mono-methylated cap to a 2,2,7-trimethylguanosine cap structure. This type of cap modification occurs on small nuclear RNAs (snRNAs) and small nucleolar RNAs (snoRNAs) and is dependent on prior guanine-N7 methylation.
Identifier: GO:0036261
Synonyms: 2,2,7-trimethylguanosine cap formation; conversion of m(7)G to m(3)G; m(7)G cap hypermethylation; TMG cap formation
Parent terms: is a RNA methylation; is a RNA capping
Aspect: biological process
Evidence codes: IBA biological aspect of ancestor; IEA electronic annotation; IMP mutant phenotype

Genes annotated directly (9):
- SMB1 (mRNA splicing protein SMB1): involved in, IMP PMID:9528767
- SMD1 (mRNA splicing protein SMD1): involved in, IMP PMID:9528767
- SMD2 (mRNA splicing protein SMD2): involved in, IMP PMID:9528767
- SMD3 (mRNA splicing protein SMD3): involved in, IMP PMID:9528767
- SME1 (mRNA splicing protein SME1): involved in, IMP PMID:9528767
- SMX2 (mRNA splicing protein SMX2): involved in, IMP PMID:9528767
- SMX3 (mRNA splicing protein SMX3): involved in, IMP PMID:9528767
- SWM2 (Swm2p): involved in, IMP PMID:20621096
- TGS1 (RNA methyltransferase): involved in, IMP PMID:11983179; IEA; IBA

Complexes and other annotated entities (1):
- Sm complex: involved in, IMP PMID:9528767
